# mucopolysaccharidosis

Organism: Caenorhabditis elegans
Source: Alliance of Genome Resources disease annotations
Evidence codes: IEA electronic annotation; ISO sequence orthology

A lysosomal storage disease that involves the accumulation of glycosaminoglycans in the tissues and their excretion in the urine.

Associated genes (5):
- chhy-1 (Chondroitin hydrolase): implicated via orthology, IEA based on HYAL1 (Hsa)
- K09E4.4 (Alpha-N-acetylglucosaminidase): implicated, ISO
- sul-2 (Sulfatase N-terminal domain-containing protein): implicated via orthology, IEA based on Arsg (Mmu)
- vps-33.1 (Vacuolar protein sorting-associated protein 33A): implicated via orthology, IEA based on VPS33A (Hsa)
- Y105E8B.9 (Beta-glucuronidase): marker via orthology, IEA based on Gusb (Rno)

Further genes annotated to more specific terms (3):
bgal-1, sul-3, Y65B4A.8

Identifier: DOID:12798
Synonyms: mucopolysaccharidoses
Parent terms: is a carbohydrate metabolic disorder; is a mucinoses; is a lysosomal storage disease
Child terms with annotated genes: mucopolysaccharidosis IX (1); mucopolysaccharidosis VI (1); mucopolysaccharidosis III (2); mucopolysaccharidosis type VII (1); mucopolysaccharidosis IV (2)
